# familial partial lipodystrophy type 3

Organism: Mus musculus
Source: Alliance of Genome Resources disease annotations
Evidence codes: IEA electronic annotation

A familial partial lipodystrophy characterized by autosomal dominant inheritance that has material basis in mutation in the PPARG gene on chromosome 3p25.

Associated genes (1):
- Pparg (peroxisome proliferator activated receptor gamma): implicated via orthology, IEA based on PPARG (Hsa)

Identifier: DOID:0070204
Synonyms: familial partial lipodystrophy associated with PPARG mutations; FPLD3; PPARG-related familial partial lipodystrophy; PPARG-related FPLD
Parent terms: is a familial partial lipodystrophy; is a autosomal dominant disease
